# integrin alpha3-beta1 complex

Organism: Canis lupus familiaris
Source: Gene Ontology annotations
Aspect: cellular component
Evidence codes: IEA electronic annotation

An integrin complex that comprises one alpha3 subunit and one beta1 subunit.

Genes annotated directly (1):
- ITGA3 (integrin subunit alpha 3): part of, IEA

Identifier: GO:0034667
Synonyms: alpha3-beta1 integrin complex; VLA-3 complex
Parent terms: is a integrin complex
